Megascapheus bulbivorus: curated Gene Ontology annotations
Source: UniProt-GOA
Evidence codes: ISS sequence or structural similarity

mitochondrial inner membrane (cellular component, GO:0005743)
- MT-CYB (Cytochrome b): located in, ISS
